# choledochal cyst

Organism: Homo sapiens
Source: Rat Genome Database disease ontology annotations
Evidence codes: EXP inferred from experiment; IAGP association of genotype and phenotype; ISO sequence orthology

A bile duct disease characterized by cystic dilation of one or more extrahepatic or intrahepatic bile ducts.

Genes annotated directly (6):
- SCT (secretin): EXP from CTD PMID:18988797
- PKHD1 (PKHD1 ciliary IPT domain containing fibrocystin/polyductin): EXP from CTD PMID:18988797; ISO PMID:15830394
- KMT2D (lysine methyltransferase 2D): IAGP from ClinVar
- SLC4A2 (solute carrier family 4 member 2): EXP from CTD PMID:18988797
- AQP1 (aquaporin 1 (Colton blood group)): EXP from CTD PMID:18988797
- CFTR (CF transmembrane conductance regulator): EXP from CTD PMID:18988797

Further genes annotated to more specific terms (2):
- ANGPT2 (angiopoietin 2)
- WDR19 (WD repeat domain 19)

Identifier: DOID:899
Synonyms: Bile Duct Cyst; bile duct cysts; biliary cyst; Choledochal Cysts; Choledochal Cyst, Type I; Choledochal Cyst, Type II
Parent terms: is a bile duct disease; is a Digestive System Abnormalities; is a Cysts
Child terms with annotated genes: Caroli disease (3)
